Organism: Arabidopsis thaliana
Source: Gene Ontology annotations
Aspect: molecular function
Evidence codes: IBA biological aspect of ancestor

Genes annotated directly (1):
- AT5G63220 (golgi-to-ER traffic-like protein): enables, IBA

Further genes annotated to more specific terms (18):
ALB3 ALB4 AT1G65080 AT2G46455 AT3G04830 AT3G44370 AT3G49155 AT4G12590 AT5G03345 AT5G11560 AT5G28220 emb2731 FAS1 OXA1 OXA1L PDR2 SPT16 SWC2

GO term: protein carrier activity
Directly binding to a protein and delivering it either to an acceptor molecule or to a specific location.
Identifier: GO:0140597
Synonyms: protein carrier chaperone
Parent terms: is a molecular carrier activity
Child terms with annotated genes: membrane insertase activity (14); membrane protein dislocase activity (1); histone chaperone activity (3)
